Organism: Gallus gallus
Source: Gene Ontology annotations
Aspect: biological process
Evidence codes: IBA biological aspect of ancestor; IEA electronic annotation

Genes annotated directly (3):
- ACOT8: involved in, IEA; IBA
- ACOT6 (acyl-coenzyme A thioesterase 6): involved in, IEA; IBA
- ACOT1L: involved in, IEA; IBA

Genes annotated directly: involved in, IEA (5):
- ACLY (ATP citrate lyase)
- BAAT (bile acid-CoA:amino acid N-acyltransferase)
- GPAT4 (glycerol-3-phosphate acyltransferase 4)
- OXSM (3-oxoacyl-ACP synthase, mitochondrial)
- MLYCD (malonyl-CoA decarboxylase)

Genes annotated directly: involved in, IBA (7):
- ACOT11
- ACOT7
- ACOT9
- ACSM3
- ACSM4
- ACSM5
- LOC428872

Further genes annotated to more specific terms (39):
ACACA, ACACB, ACAT1, ACOT12, ACSL1, ACSL3, ACSL4, ACSL5, ACSL6, ACSS1A, ACSS1B, ACSS2, BCKDHA, BCKDHB, DBT, DGAT2, DLAT, DLD, ELOVL4, ELOVL6, ELOVL7, FAR1, GCDH, HMGCS1, HMGCS2,
LOC107057318, MCEE, MUT, MVD, MVK, NUDT19, OGDH, PCCA, PDHA2, PDHB, PDHX, PMVK, PPCS, SUCLG2

GO term: acyl-CoA metabolic process
The chemical reactions and pathways involving acyl-CoA, any derivative of coenzyme A in which the sulfhydryl group is in thiolester linkage with an acyl group.
Identifier: GO:0006637
Synonyms: acyl-CoA metabolism
Parent terms: is a nucleoside phosphate metabolic process; is a sulfur compound metabolic process; is a purine-containing compound metabolic process
Child terms with annotated genes: acetyl-CoA metabolic process (19); succinyl-CoA metabolic process (7); fatty-acyl-CoA metabolic process (19); L-methylmalonyl-CoA metabolic process (1); acyl-CoA biosynthetic process (24); malonyl-CoA metabolic process (5)
